# HOXA13 (homeobox A13)

Organism: Homo sapiens
Source: ChEA3, GTEx co-expression library
Content: the 300 genes whose expression follows the factor's most closely across GTEx samples

Co-expressed genes (299):
HOXD13 HOXA11-AS HOXD12 CPA6 HOXD11 EVX1 HOXD10 MASP1 ISL1 PRAC1 NPY4R HOXA10 HOXD9 SOCS2-AS1 MAB21L2 HOXB13 PDE9A ADAM33 PRAC2 GLB1L2 NXN ROR2 ANO7 CBFA2T2 HOXA11
TMEM200B HOXA9 PGM5-AS1 SAXO6 CDC42EP5 AR ABCC4 SMIM28 GLIS1 KLK2 NBL1 FXYD3 HOXB-AS3 LINC01752 EVX2 TRPM4 SLC44A4 ESR1 BMP3 KIZ TACR2 EVX1-AS NKX3-1 NXPE4 NKX3-2
GATA2 PBX1 GJC1 KLK4 MID1 ACP3 SETBP1 HAND1 NUMA1 NKX2-3 KLK3 FOXP2 THUMPD1 KLKP1 TSPAN1 MYLK HEPH NT5DC3 FZD7 ARHGAP6 SLC30A4 MUC4 DIO3OS MRGPRF MUC12
EBF4 PLA2G2C NOX1 ANKFY1 NXPE1 SLC45A3 HOXA6 RAB23 ZNF827 BAG2 SATB2-AS1 LINC01798 SLC26A2 TMPRSS2 CEACAM7 MTMR11 FOXF1 PRDM8 COL16A1 TEAD3 CDKL1 NANS LINC01475 ADGRA2 LINC02441
PGM5 FOXA1 LGALS4 SPOP NXPE2 LRCH2 CDX2 SELENBP1 MEIS1 CDX1 PRSS23 LINC01797 ACTG2 EDNRA HAND2-AS1 SLC26A3 ZNF761 PAGE4 LBR MIER3 GPA33 STEAP2 HOXA-AS3 ILK PLA2G4A
PDZRN3 CREB3L4 JAZF1 SRC SPDEF HOXB9 SVIL OSR2 FZD5 SATB2 SEMA3C DCHS1 COXFA4L3 OR51E2 LINC02023 GAL3ST2 LINC01082 TES TBC1D1 TPSG1 LINC01926 ETHE1 PRR15 FZD10-AS1 ATP2B4
MEIS2 FENDRR PPP1R14D RXFP4 GLI3 NTSR1 BEST4 PTGFRN CA7 ZNF613 CHD3 SLC35A3 TNRC18 MLXIP ZDHHC7 CDH17 SMIM31 URAD BMP4 MS4A12 OTOP2 NEURL1B SSH3 RDH11 CLDN3
ZG16 SOCS2 TGFB1I1 TMEM54 CSRP1 PDLIM7 EPHA3 LRRC19 PIGR OSBPL5 IHH KCNMA1 SOX13 LIMS2 LINC02135 FBXL22 PDZRN4 GSTM2 ABL1 ZFX LSAMP-AS1 PIGZ HOXA10-AS MATN2 CNN1
GOLPH3 B4GALNT2 NME4 CHRNA2 RSPO1 HOXB5 RAB6D WFDC1 SCNN1B GLP2R TAB2 PACERR DCP1B PCAT4 SUPT20HL1 ATP8B1 HHLA2 KANK2 UGT2B17 ISX EMILIN1 TSPAN8 PPARGC1B ENTPD5 TRPM8
GUCY1A1 LINC01748 CASP6 SSC5D COL5A1 KRT20 CEACAM5 CAPN5 SPON2 HSD11B2 GCNT3 CDKN2B-AS1 AMD1 BMPR1A GPR15LG PYY HAND2 PHGR1 MYL6 MIPOL1 RNF150 HOXB6 ANKDD1B KLK15 ST6GALNAC1
ELK4 RRP8 CCDC14 DENND2B WNK4 SMAD4 PI15 CANT1 SMTN HEPACAM2 CES3 MBOAT1 HPGD BEST2 VEZF1 POTEH TRIM31 CLDN7 CEACAM1 HDAC1 PPP1R12B ATP2C2 TSHZ3 COL24A1 TPM3P9
COL6A1 CAB39L UPK3A CYP2T1P STON1 TSPAN2 NAAA ATOH1 SAP30L TRIOBP CACNA1H POTEG SNHG18 SHROOM1 PRSS12 KLHL23 EHBP1L1 MRGPRF-AS1 HTR3E CALML4 STYK1 ADAMTSL5 ARFIP1 FABP1
